Organism: Rattus norvegicus
Source: Rat Genome Database disease ontology annotations
Evidence codes: ISO sequence orthology

Genes annotated directly (1):
- Scnn1g (sodium channel epithelial 1 subunit gamma): ISO from CTD; ISO from OMIM; ISO from ClinVar PMID:10391210

Disease: bronchiectasis 3
A bronchiectasis that has material basis in mutation in the gene encoding the gamma subunit of the epithelial sodium channel.
Identifier: DOID:0080528
Synonyms: BESC3; bronchiectasis with or without elevated sweat chloride 3
Parent terms: is a autosomal dominant disease; is a bronchiectasis
